Organism: Drosophila melanogaster
Source: Alliance of Genome Resources curated wild-type expression

Genes expressed here (1):
- Tdc2 (Tyrosine decarboxylase 2): (adult stage, in situ reporter) PMID:20967276

Structure: descending neuron of the gnathal ganglion DNg34
Adult fruitless-expressing octopaminergic descending neuron of the DNg group, having a cell body near the midline of the anterior gnathal ganglion (Yu et al., 2010; Certel et al., 2010; Namiki et al., 2018), in the mandibular segment (Busch and Tanimoto, 2010). It forms bilaterally symmetric arbors in the ventromedial neuropils and the subesophageal zone (Busch et al., 2009; Namiki et al., 2018). It descends on the ipsilateral side of the cervical connective and fasciculates with the ventral lateral tract of the ventral cervical fascicle (Namiki et al., 2018). In the VNC, it innervates the T1, T2 and T3 leg neuropils and the abdominal neuromere, ipsilaterally (Busch et al., 2009; Namiki et al., 2018). There is one of these cells per hemisphere (Namiki et al., 2018). It is glutamatergic as well as octopaminergic (Cheong et al., 2024).
Identifier: FBbt:00047626
Synonyms: adult fruitless aDT8 neuron; DNg34; DNxl010; fru-aDT8; OA-VPM1; octopaminergic VPM1 neuron
Parent terms: is a fruitless expressing neuron; is a descending neuron of the gnathal ganglion; is a adult octopaminergic and glutamatergic neuron; is a adult mandibular octopaminergic VM neuron; is a adult octopaminergic subesophageal VPM neuron
